GO term: cellular response to cytokine stimulus
Species: Rattus norvegicus
Database: Gene Ontology annotations
Description: Any process that results in a change in state or activity of a cell (in terms of movement, secretion, enzyme production, gene expression, etc.) as a result of a cytokine stimulus.
Identifier: GO:0071345
Parent terms: is a response to cytokine
Child terms with annotated genes: cytokine-mediated signaling pathway (367); cellular response to interferon-alpha (17); cellular response to interferon-beta (46); cellular response to interleukin-13 (10); cellular response to macrophage colony-stimulating factor stimulus (9); cellular response to interleukin-3 (7); cellular response to erythropoietin (10); cellular response to stem cell factor stimulus (4); cellular response to type II interferon (116); cellular response to interleukin-1 (119); cellular response to interleukin-11 (2); cellular response to interleukin-12 (12); cellular response to interleukin-15 (10); cellular response to interleukin-18 (7); cellular response to interleukin-2 (10); cellular response to interleukin-4 (34); cellular response to interleukin-6 (54); cellular response to interleukin-9 (9); cellular response to tumor necrosis factor (217); cellular response to type I interferon (41); cellular response to type III interferon (3); cellular response to granulocyte macrophage colony-stimulating factor stimulus (15); cellular response to interleukin-17 (25); cellular response to interleukin-8 (7); cellular response to interleukin-7 (26); cellular response to granulocyte colony-stimulating factor (1); cellular response to leukemia inhibitory factor (257); cellular response to chemokine (82)
Aspect: biological process
Further genes annotated only to more specific terms: 932
Evidence codes: IBA biological aspect of ancestor; IDA direct assay; IEA electronic annotation; IEP expression pattern; IMP mutant phenotype; ISO sequence orthology; ISS sequence or structural similarity

Genes annotated directly (34):
- Abca1 (ATP binding cassette subfamily A member 1): involved in, IEP PMID:25445438
- Akap6 (A-kinase anchoring protein 6): involved in, IMP (occurs in fetal cardiomyocyte) PMID:16177794
- Atp5po (ATP synthase peripheral stalk subunit OSCP): involved in, IEP PMID:24692845
- Ccl5 (C-C motif chemokine ligand 5): involved in, IEP PMID:19111021
- Cd86 (CD86 molecule): involved in, IEP PMID:19642897
- Csf1r (colony stimulating factor 1 receptor): involved in, ISS; ISO
- Cxcr4 (C-X-C motif chemokine receptor 4): acts upstream of or within, ISO | involved in, ISS; ISO
- Fas (Fas cell surface death receptor): involved in, IEP PMID:16609999
- Gria1 (glutamate ionotropic receptor AMPA type subunit 1): involved in, IEP PMID:29112674
- Hmbs (hydroxymethylbilane synthase): involved in, IEP PMID:4019471
- Hmox1 (heme oxygenase 1): involved in, IMP PMID:25780042
- Ifit1 (interferon-induced protein with tetratricopeptide repeats 1): involved in, IBA
- Il10ra (interleukin 10 receptor subunit alpha): involved in, IMP PMID:25780042
- Il17ra (interleukin 17 receptor A): involved in, IDA PMID:21659501
- Il18rap (interleukin 18 receptor accessory protein): involved in, IEP PMID:18547159
- Il6 (interleukin 6): involved in, IEP PMID:8625883
- Itga4 (integrin subunit alpha 4): involved in, IEP PMID:12046991
- Khsrp (KH-type splicing regulatory protein): involved in, ISS; ISO
- Mme (membrane metallo-endopeptidase): involved in, ISS; IEA; ISO
- Mmp2 (matrix metallopeptidase 2): involved in, IEP PMID:19909738
- Mmp9 (matrix metallopeptidase 9): involved in, IEP PMID:19909738
- Myc (MYC proto-oncogene, bHLH transcription factor): involved in, IEP PMID:11687580
- Nfkb1 (nuclear factor kappa B subunit 1): acts upstream of or within, IDA PMID:19414010
- Nfkbia (NFKB inhibitor alpha): acts upstream of or within, IDA PMID:19414010 | involved in, IEA
- Nkx6-1 (NK6 homeobox 1): involved in, IEP PMID:16948396
- Nos2 (nitric oxide synthase 2): acts upstream of or within, IDA PMID:19414010
- Pou4f1 (POU class 4 homeobox 1): involved in, ISS; ISO
- Pou4f2 (POU class 4 homeobox 2): involved in, ISS; IEA; ISO
- Ppp2ca (protein phosphatase 2 catalytic subunit alpha): involved in, IEP PMID:14567976
- Rnf4 (ring finger protein 4): involved in, IEP PMID:11292317
- Socs1 (suppressor of cytokine signaling 1): acts upstream of or within, IDA PMID:19414010
- Stat3 (signal transducer and activator of transcription 3): acts upstream of or within, IDA PMID:19414010 | involved in, IEA
- Stat5a (signal transducer and activator of transcription 5A): acts upstream of or within, IDA PMID:19414010
- Trpv1 (transient receptor potential cation channel, subfamily V, member 1): involved in, IDA (occurs in neuron of the dorsal spinal cord) PMID:15764707

Genes annotated directly: involved in, IEA; ISO (7):
- Ccr7 (C-C motif chemokine receptor 7)
- Csf3 (colony stimulating factor 3)
- Foxh1 (forkhead box H1)
- Hax1 (HCLS1 associated protein X-1)
- Hcls1 (hematopoietic cell specific Lyn substrate 1)
- Nfat5 (nuclear factor of activated T-cells 5)
- Nfkbiz (NFKB inhibitor zeta)

Genes annotated directly: involved in, IEA (8):
- Ccr1 (C-C motif chemokine receptor 1)
- Ccr3 (C-C motif chemokine receptor 3)
- Ccr5 (C-C motif chemokine receptor 5)
- Ccr2 (C-C motif chemokine receptor 2)
- Ccr4 (C-C motif chemokine receptor 4)
- Cx3cr1 (C-X3-C motif chemokine receptor 1)
- Aim2 (absent in melanoma 2)
- Ccr8 (C-C motif chemokine receptor 8)

Genes annotated directly: involved in, ISO (13):
- Mir146a (microRNA 146a)
- Traf6 (TNF receptor associated factor 6)
- Mir3582 (microRNA 3582)
- Asah2 (N-acylsphingosine amidohydrolase 2)
- Pid1 (phosphotyrosine interaction domain containing 1)
- Flt3 (Fms related receptor tyrosine kinase 3)
- Rhoa (ras homolog family member A)
- Mir133a1 (microRNA 133a-1)
- Traf3ip2 (Traf3 interacting protein 2)
- Ldlrap1 (low density lipoprotein receptor adaptor protein 1)
- Lef1 (lymphoid enhancer binding factor 1)
- Cdk9 (cyclin-dependent kinase 9)
- Plscr1 (phospholipid scramblase 1)

Genes annotated directly: acts upstream of or within, ISO (7):
- Cfh (complement factor H)
- Ddias (DNA damage-induced apoptosis suppressor)
- Foxf1 (forkhead box F1)
- Gata3 (GATA binding protein 3)
- Il13 (interleukin 13)
- Jak3 (Janus kinase 3)
- Nlrp12 (NLR family, pyrin domain containing 12)
